Organism: Rattus norvegicus
Source: miEAA, GO Annotations indirect mature

microRNAs (1):
- rno-miR-30a-5p

microRNA set: phosphatidylethanolamine transfer activity (GO:1904121)
